# Dbf4-dependent protein kinase complex

Organism: Sus scrofa
Source: Gene Ontology annotations
Aspect: cellular component
Evidence codes: IBA biological aspect of ancestor; IEA electronic annotation

A heterodimeric protein complex required for the activation of DNA replication origins; comprises a catalytic subunit and a regulatory subunit (in Saccharomyces, Cdc7p and Dbf4p, respectively); complexes identified in other species generally contain proteins related to the Saccharomyces proteins.

Genes annotated directly (4):
- A0A287B846: part of, IBA
- CDC7 (cell division cycle 7): part of, IEA
- DBF4 (DBF4-CDC7 kinase regulatory subunit): part of, IBA
- DBF4B (DBF4 zinc finger B): part of, IBA

Identifier: GO:0031431
Synonyms: DDK
Parent terms: is a nuclear protein-containing complex; is a serine/threonine protein kinase complex
